Set: BICR10
Species: Homo sapiens
Database: Harmonizome dataset DepMap CRISPR Gene Dependency
Description: Oral Cavity Squamous Cell Carcinoma cell line (Cancer Dependency Map)
Link: https://depmap.org/portal/cell_line/ACH-001331
Set type: cell line
Association: gene-cell line associations by sensitivity of cell line to gene knockdown
Measurement: relative cell proliferation

Genes (1055):
GJD2, ASIP, PTCD2, HHLA2, ZNF611, ZSWIM3, RAB38, IL7, SRD5A1, EMB, ARMC12, GLT8D2, C21orf91, PDE4D, SELL, KRIT1, IL10, DCK, EDDM3B, KRT14, DGKH, AADACL2, PPP2R2B, CCL3, ZNF488,
ANKS4B, FBXW10, ZNF135, SLC9A1, TRIM16, ALX1, GNAT3, SLC38A11, PON3, KIAA1586, KRTAP9-1, PCSK2, TEKT3, ASPDH, RASSF6, IL16, ADGRV1, ZNF669, BTBD10, RAB8B, KBTBD4, SESN3, RNASE3, RRM2B, CEP162,
EXD2, METTL9, CX3CL1, SSX2IP, LPAR1, DEFB113, ACTN1, KCNN2, GXYLT1, PAQR8, ABCB4, ANXA10, SLC35H1, ZNF841, MAPK9, SEC11A, DRG2, APMAP, SMYD3, NUDT15, ZNF154, NLK, BAG1, FSIP1, NEXN,
CLEC12B, CDKL4, PIPOX, NELL1, NPNT, PDK1, GABRB3, MTMR10, TMEM63A, HAT1, RGS21, LCAT, FSTL1, TAS2R50, TMEM138, MAP2, LCORL, ZNF510, TNFSF4, ALKBH5, CMTM2, EDC3, CCDC54, CDRT15, IFIT1B,
NIT2, DEDD, BSG, RNF149, SPATA17, CARNMT1, ZBTB14, CSF3R, ZNF845, GABRA2, EPHA8, CARD18, PRDM5, BRPF3, STK17B, MYO15A, LENEP, ACTN4, APOL1, AZGP1, ZNF286A, TENT5C, GPATCH11, SLC16A3, APEX1,
TENM1, GARIN6, SLC47A1, HCAR3, IFI44L, MLC1, BLCAP, FSBP, AP4S1, C17orf75, LIPN, CDH10, R3HDM1, ZNF287, MS4A12, PTPRS, PLA2G15, KRTAP6-2, MOSPD3, APPL2, NKX6-1, RAPGEF6, MTMR14, C1orf21, TAS2R46,
ADGRB3, GID4, UNC45B, AP3M2, FAM184A, CYP2R1, ERAP1, PTPRB, ZMYM6, DNAJB4, AGO4, NELL2, RNLS, ZNF75D, ZBED8L, NCOR1, TMEM225, ZNF584, CDCA2, NPHP3, SLC26A5, SIGLEC12, NUP37, STATH, MPIG6B,
PARP3, PRR23A, KRT39, TIFAB, ANKS1A, SSC4D, CD80, DZIP1L, CDO1, RBM45, AKR1C3, PSME2, BASP1, TMEM87A, KRT3, UBD, SPIN4, TM4SF18, WWP1, CRYBA1, PLXNA1, FSIP2, UGT2B15, C5orf22, LGALSL,
NBEAL1, TRPV2, BMP5, CPB1, C1QL3, COL22A1, CRY1, CLEC14A, ACP6, BPIFB3, VAMP2, B9D1, LIN28B, PLCXD2, NYAP1, MUC21, PABPC4, NME9, STAT1, ZC3H6, MYO19, POR, SPATA46, PIGC, RBM7,
ARHGAP19, CNP, MT3, SLC24A1, HS2ST1, TAF4B, TXNDC16, SDHAF3, ADAMTS3, SEMA5B, AQP5, KLRB1, MAPT, PAH, B3GLCT, TXNDC8, AKAP10, GPATCH3, ATOH8, MAP1LC3B2, ATG4A, GYPC, ANKRD29, GLOD5, ZNF571,
KCNC1, SPMIP8, DRP2, LUZP2, NMRK2, SCRN3, DYDC1, OGFRL1, CHODL, KLHL41, REEP3, COL28A1, MIGA1, GIT2, NWD1, REM2, FLCN, TEX55, GRN, ASIC2, GPBP1L1, SI, SERPINB9, EVI5, IAPP,
PGBD4, VAT1L, FBXO4, ADAMTS9, ARHGAP26, RBM26, TMEM9B, MACF1, HEATR9, DYNAP, SMOC1, PRICKLE2, CLDND1, MINAR2, NIPA2, ZDHHC4, ARHGEF38, SLAIN2, RHAG, KIF12, LIPF, RIN2, LIG4, BMP10, ZNF599,
LIN7C, PIWIL1, TMPO, RWDD3, ORC2, LRRC10B, ASRGL1, SLC7A7, PRSS8, SERPINB13, HIF1AN, TYW1, CROT, CIB2, LOX, SGO2, FAM162A, POTED, ACOT6, C8orf48, COL21A1, C8orf76, PDLIM4, MISO1, CEP104,
PWWP3A, PRF1, TMEM201, RAD51AP1, CAV3, PPP2R5A, TTC17, FHDC1, CATSPER2, FLOT2, CCRL2, ABCD2, PAGE5, SFTPB, YWHAG, ABCB6, ALOX5, PEBP1, ANKRD31, NEGR1, FMO4, ZNF624, HABP4, JPH4, CLU,
COL13A1, ABITRAM, CYFIP1, CFAP47, NR2C2, NFE2L2, DEFB119, CMC2, TNFSF14, TCEA1, NXPH1, F2R, GRAMD2B, DPF1, NXPE3, GJC3, CCDC85A, CA1, TUBB2B, MAEL, FZR1, CHST5, OAS1, SEC23IP, PAEP,
CCDC81, NTN3, RGS6, LIN9, NR3C2, TMEM39A, EDF1, LRRC17, FBXO42, LUC7L, CFAP36, ZGRF1, PTPN12, MRO, CCDC80, RHOG, UNC79, CLCA4, PLPP1, ODF1, ATAD5, KLHL35, ITGA6, PUM2, EXOC4,
ERCC6, ZCCHC13, CDRT15L2, CFAP44, S1PR4, YLPM1, PAXX, TNRC18, ZNF791, NT5M, CYP4B1, SLFN12L, AMBN, ZNF493, SDK1, TSEN15, CCDC179, OLFM3, LETM2, NXPE2, FMNL1, LECT2, PDHA2, PPP2R3A, HSDL2,
CENPV, MDH1, SAMD13, CPNE4, DTHD1, CYTIP, PSKH2, RAB27A, MAGEB18, DLGAP4, CCDC144A, ERMN, LLGL1, TMEM39B, CD68, DEFB115, RARB, MANSC4, MGMT, ALDH3A1, CALCRL, CEP57L1, CYP4Z1, SCAF11, EXO1,
ZNF561, GPR176, PGGHG, AKR1A1, CCDC43, TMBIM1, EXTL2, SLMAP, A2M, IWS1, TLNRD1, ADAM30, PFKP, STK4, SLC40A1, HLA-DQB2, OBI1, PTH, MPHOSPH8, SPATA3, OPN1LW, MDH2, TMEM102, CTF1, TRIM67,
MORC1, TNFRSF13B, RPS6KA3, MYL6, PPP1CC, PRKCQ, ZKSCAN5, LPCAT4, SPEF2, MOB3C, TMEM244, XKR3, C4BPA, OTX1, DBF4B, TBX1, ZNF347, RIC8A, KLK6, KLRC1, LRRIQ3, TGFB2, MB21D2, TEK, ANO10,
KRTAP13-4, FGFR1, PAIP1, ERLEC1, CERS4, BTNL8, ESRRG, SLC30A7, HERC4, CD93, APOL3, MID2, IL19, ADAM11, SLC16A2, C20orf144, RBL1, ZNF184, CFAP57, ADH4, DORIP1, PAK5, ARL6IP6, NAP1L1, SHROOM4,
GTSE1, PATJ, ATP13A2, GALNT17, CAMSAP3, CSNK1G2, CARD16, TCEAL9, FGFR1OP2, PMP22, SETX, MAST3, IFT22, MTFR1, BRCC3, BCLAF3, SPAG9, B4GALT2, OTUD6B, MS4A14, EFCAB7, ITM2B, TMT1B, GAST, MATN1,
CD209, EGLN1, TUBG2, TTC19, RBM33, SYNJ2BP, METTL27, PXK, CGAS, CPEB3, GLYR1, IZUMO2, PALLD, ITGA2, PLPBP, CD14, FUT9, FGL2, CEP97, ADCY1, INSYN1, RNF11, CYP3A5, NR4A2, ETV2,
EYA3, MOGS, RAPH1, KRTAP22-1, PLD6, RGS7, NOTCH1, MCIDAS, OPRK1, ASB6, SRSF4, NKAPD1, MFSD8, CEMIP2, AGTPBP1, LCK, CNEP1R1, ACOT4, CCDC117, RAI1, PITHD1, WFDC3, SLC29A1, CLSTN2, CALN1,
ATRAID, F5, GOLM1, MAGI2, GUCY1B1, LAMTOR1, DNTT, WFDC2, EXTL3, SULT1C4, TMEM151A, CDH17, SHPRH, NKAIN1, CCNB2, IMPG2, ITGB3, GBP6, GRIN2D, SCUBE2, ZUP1, ZNF208, PWWP3B, CNTNAP5, PLS3,
MAMLD1, RAVER2, ARAP2, PALMD, YIF1B, ALDH7A1, MFAP4, USP1, CACNA2D1, ACADM, ATP10A, ATAD3B, C1orf50, NSD2, HPR, HPX, INSL4, ALDH16A1, GLYAT, USP19, CHP1, TRAPPC13, PAPPA, HPCAL4, ZSWIM7,
PIK3R1, PLIN3, GZF1, LRRC18, GJC2, EIF4ENIF1, NECTIN3, POM121, RTL3, NIPA1, COMMD10, ABHD10, AP5S1, POLR3D, ALKBH3, CAB39, SYDE1, BCAR1, MYH14, ADGRE3, OBSL1, TCEAL4, KRT23, ELMOD3, LOC105375355,
MSH2, FASTKD3, GORAB, EFEMP1, PTP4A2, TNMD, LITAF, AGL, LMNB1, MAPKAP1, ARG2, RAB23, BCL2A1, SLC5A1, RAB34, CD83, CH25H, OMG, RASL10B, FNDC3A, LYZ, CST4, GRM5, ERICH6, CASTOR2,
SPTB, TGM1, NARF, ZAR1, SAMHD1, PTPN6, COL27A1, SEMA6B, TMEM11, SMAD9, SLC6A4, EXD3, CSMD2, STEAP2, FAM81B, TNFSF12, TXK, CD5, ORAI3, GATAD1, KIAA1958, WASHC2C, KANK2, SVBP, FGF21,
MS4A6A, GID8, CLIC1, LIMCH1, PIGL, RDX, SH3GL3, RIPOR2, GJB1, BRAP, PKNOX2, KANK4, CLDN3, HPGDS, IRX6, RSPH9, DERL3, TRAK1, FSCB, ACOT9, HK2, NRG4, SLCO1B1, ULK2, PIP4K2B,
MPHOSPH9, KCNH3, TIAL1, SLC44A5, NCAN, LTK, HM13, ZNF101, NOS1AP, GOLGA4, BEX3, CFAP97, CACNG2, DCLK1, UCP1, STOML3, CCL13, TENT5D, RNF181, BCL2L2, LGALS9, ESCO2, ZIM3, TSPAN31, AGBL5,
TMEM174, AARD, PHYHD1, PDLIM2, TNFAIP8, DCBLD2, AJM1, FAIM2, KCNK4, CAPRIN1, SLC15A4, POLR2M, GPR155, TIE1, FAM171A1, KLHDC9, PRSS54, TRPA1, TEAD1, GPR45, CCDC172, MS4A6E, CAPN14, FCHSD1, KCNJ5,
GPR63, HYCC1, RD3, KRTAP15-1, ADRB3, RTCA, ARMH4, ZP3, SH2B3, CASZ1, BAG2, HPCA, ANO3, RFX8, ENAM, ALAS2, FAM117B, ANKRD6, ZDHHC17, LEMD2, PLK2, LAGE3, PMP2, BRI3, RBM18,
STAT5B, MCPH1, RNF148, NKD1, DDAH2, PEMT, MTMR1, CHST13, GPR50, PSG3, ALDH1A2, KIF2B, RBM15, CD44, C2orf15, CLCC1, MIEF2, NEUROG1, CITED4, TRIM33, TRIM9, BCAT2, ZNF664, HDGFL2, NUP35,
EVA1C, RABEPK, AKAP5, SOFU1, PCDHB3, MAP10, TEX44, MIX23, CEMIP, GSAP, SGSM1, WDPCP, SP6, LRTM1, HCRT, AKR1B15, PRDM15, SGCG, TBX21, C8A, NFX1, NSUN7, SPTBN2, KRT35, APOL5,
FZD10, IFI44, PCDHGA2, HSD17B1, RRAGC, FBXO9, IL7R, DGAT2L6, CLOCK, ATAT1, ARPC2, ANKRD1, JAKMIP3, HS3ST3A1, TNNI3K, SH3GLB1, NPHP1, SUCLA2, FYB2, HIP1, CADM4, MSL1, RNPEP, PTPRO, LMNA,
TLX1, FANCA, POLQ, SPRYD7, BGLAP, TRMT10A, CEP350, ZMYM1, COX4I2, STK3, GPNMB, HIGD1A, SLC39A13, NEK1, PTPN1, SPTA1, OSBPL3, NT5C3B, ZNF20, LRRC4, ESM1, KIF6, PEX39, EGR4, ABCB1,
ELOVL1, REST, MCEE, GSTA3, MLXIPL, TIPARP, RPS6KB2, LRRN1, CCDC8, THSD7A, FTMT, SLC1A1, ARID4B, SRGN, NPTX2, CDC50A, CLIC5, PER3, HELB, LEP, KRT25, PLAC1, PCDHA2, FEM1B, AVPR1A,
NUAK2, ZNF560, C1orf210, KCNA4, ERICH3, RRP36, ADPRS, MPP2, ZNF529, TSPAN12, MT4, RC3H2, ZC3H11D, SLC32A1, ADGRF4, FETUB, PRMT3, SLF1, JPH3, CILP, ZNF451, METTL21A, KCNAB2, BAZ1A, NPR1,
ZNF691, ZBTB7B, SPATA21, PBLD, SHISA6, FSD1, ZNF850, CAPN13, RGS4, ZNF483, SFT2D3, ZNF143, CCL1, BET1, SPINK4, ARHGAP31, SGCB, KLF8, TMEM127, IQCC, LIN37, PRRC2C, TK1, PMS1, CES5A,
AMPD3, INHBB, SYNGAP1, TAPT1, OBSCN, ZNF677, FEV, CAPN11, C3orf18, TREML2, USP25, BECN1, RMND5A, TM9SF1, FGR, ARMC3, ZNF234, SLPI, NPEPPS, CSF1, VCL, SHTN1, CSTF2T, NFKBID, GLDN,
HCK, CNTN6, VSTM2L, SBF2, LINGO3, PDCL, RAD9B, ZCWPW2, UFC1, MS4A15, ARL6IP5, HMSD, KDELR2, LRRC75A, KLHL28, IL36G, RNF13, CD70, GRIK3, ABHD11, SORD, RICTOR, MAGEB10, CRIPT, TTLL5,
COLGALT2, GORASP2, EDC4, KIFC3, SLC35B2
